Kinase: GRK7 (G protein-coupled receptor kinase 7)
Organism: Homo sapiens
Source: KEA3, prePPI library
Content: binding partners predicted by PrePPI

Interacting proteins (258):
AAK1, AIPL1, AKT1, ALK, AMHR2, ANKK1, ARR3, ASB10, AURKA, AURKC, AXL, BBS2, BRSK1, CABP4, CACNA2D4, CALML3, CAMK1, CAMK2A, CAMKK1, CAMKK2, CCNB1, CCND1, CCND3, CCNP, CDC42BPA,
CDK1, CDK13, CDK2, CDK5R1, CDK5R2, CHEK1, CHRNB2, CHUK, CLK3, CNGB1, CNGB3, COBL, CRYBB1, CSNK1A1, CSNK1A1L, CSNK1E, CSNK1G2, CSNK1G3, CSNK2A1, CSNK2A3, DAPK2, DAPK3, DCLK1, DCLK2, DIPK1B,
DMPK, DYRK1B, DYRK3, EGFR, EPHA5, EPHA8, ERN2, FGFR2, FYN, GNA11, GNA14, GNAI1, GNAI2, GNAI3, GNAL, GNAO1, GNAQ, GNAS, GNAT1, GNAT2, GNAT3, GRK1, GRK2, GRK4, GRK5,
GRK7, GSK3A, GSK3B, GUCY2D, GUCY2F, HIPK4, HSP90AA1, HSP90AB1, IKBKB, IKBKE, IMPG1, IMPG2, IRAK1, IRX5, ITK, JAK1, JAK3, KALRN, KCNV2, KSR1, KSR2, LATS1, LATS2, LIMK1, LIMK2,
LTK, MAK, MAP2K3, MAP2K6, MAP2K7, MAP3K10, MAP3K11, MAP3K19, MAP3K20, MAP3K3, MAP3K4, MAP3K5, MAP3K7, MAP3K8, MAP4K1, MAPK1, MAPK10, MAPK11, MAPK3, MAPK4, MAPK6, MAPKAPK2, MAPKAPK5, MARK2, MARK4,
MAST1, MAST4, MATK, MERTK, MINK1, MKNK1, MKNK2, MOS, MUSK, MYLK, MYLK3, MYLK4, MYO3A, MYO3B, NEDD4, NEK5, NEK6, NEK7, NEK8, NEK9, NPR1, NRBP2, NRK, NRL, OBSCN,
OPN1MW, OXSR1, PAK1, PAK2, PAK4, PAK6, PCDH15, PDE6A, PDE6B, PDE6C, PDE6D, PDGFRB, PDPK1, PDPK2P, PEAK1, PHKG1, PHKG2, PIK3R4, PKN1, PKN3, PLK1, PLK3, PLS3, PNCK, POU4F3,
PPEF2, PPFIA2, PPFIA3, PPFIA4, PRKAA1, PRKAA2, PRKACA, PRKACB, PRKACG, PRKAR1B, PRKAR2A, PRKAR2B, PRKCA, PRKCB, PRKCD, PRKCE, PRKCG, PRKCI, PRKCQ, PRKCZ, PRKD1, PRKD3, PRKG1, PSKH1, PSKH2,
PTK6, PXK, RAX, RAX2, RBP3, RCVRN, RGS1, RGS16, RGS8, RGS9, RGS9BP, RGSL1, RHO, RIOK3, RLBP1, ROCK1, RPS6KA2, RPS6KA4, RPS6KB1, SBK2, SCYL3, SIK1, SIK2, SPEG, SRC,
SRPK2, STAT1, STK11, STK25, STK26, STK31, STK32A, STK32C, STK33, STK4, STKLD1, TEC, TGFBR1, TNK1, TRIB1, TRIB3, TRIM28, TSSK1B, TSSK2, TSSK4, TSSK6, ULK1, ULK2, USH1G, USH2A,
VAX2, VRK3, VSX1, WNK2, YWHAE, YWHAH, YWHAQ, YWHAZ
